Curated Gene Ontology annotations of one organism
Evidence codes: ISS sequence or structural similarity

clathrin-dependent endocytosis of virus by host cell (biological process, GO:0075512)
- env (Envelope glycoprotein gp160): involved in, ISS

fusion of virus membrane with host plasma membrane (biological process, GO:0019064)
- env: involved in, ISS

viral protein processing (biological process, GO:0019082)
- env: involved in, ISS

virion attachment to host cell (biological process, GO:0019062)
- env: involved in, ISS

host cell plasma membrane (cellular component, GO:0020002)
- gag (Gag polyprotein): located in, ISS
- env: located in, ISS

virion membrane (cellular component, GO:0055036)
- gag: located in, ISS

Organism: HIV-1 M:K_97ZR-EQTB11
